Gene list: nucleotide-excision repair, dna gap filling
Species: Homo sapiens
Database: Harmonizome dataset GO Biological Process Annotations 2015
Description: Repair of the gap in the DNA helix by DNA polymerase and DNA ligase after the portion of the strand containing the lesion has been removed by pyrimidine-dimer repair enzymes. (Gene Ontology, GO_0006297)
Link: http://amigo.geneontology.org/amigo/term/GO:0006297
Set type: biological process

Genes (20):
APEX1, LIG1, LIG4, PCNA, POLB, POLD1, POLD2, POLD3, POLD4, POLE, POLE2, POLK, RFC1, RFC2, RFC3, RFC4, RFC5, RPA1, RPA2, RPA3
